Organism: Xenopus tropicalis
Source: Alliance of Genome Resources disease annotations
Evidence codes: IEA electronic annotation

Associated genes (1):
- fig4 (FIG4 phosphoinositide 5-phosphatase): implicated via orthology, IEA based on FIG4 (Dme), FIG4 (Hsa), FIG4 (Sce)

Disease: amyotrophic lateral sclerosis type 11
An amyotrophic lateral sclerosis that has material basis in mutation in the FIG4 gene on chromosome 6.
Identifier: DOID:0060202
Synonyms: ALS11; amyotrophic lateral sclerosis 11
Parent terms: is a amyotrophic lateral sclerosis
